GO term: positive regulation of cap-dependent translational initiation
Species: Macaca mulatta
Database: Gene Ontology annotations
Description: Any process that activates or increases the frequency, rate or extent of cap-dependent translational initiation.
Identifier: GO:1903676
Synonyms: up regulation of cap-dependent translational initiation; up-regulation of cap-dependent translational initiation; upregulation of cap-dependent translational initiation
Parent terms: is a regulation of cap-dependent translational initiation; is a positive regulation of cytoplasmic translational initiation
Regulates: positively regulates cap-dependent translational initiation
Aspect: biological process
Evidence codes: IEA electronic annotation

Genes annotated directly (3):
- PKP1 (plakophilin 1): involved in, IEA
- NCK1 (NCK adaptor protein 1): involved in, IEA
- AKT2 (AKT serine/threonine kinase 2): involved in, IEA
